Organism: Rattus norvegicus
Source: Gene Ontology annotations
Aspect: biological process
Evidence codes: IEA electronic annotation; ISO sequence orthology

Genes annotated directly (1):
- Atp8a1 (ATPase phospholipid transporting 8A1): involved in, ISO

Genes annotated directly: involved in, IEA (6):
- Atp11a (ATPase phospholipid transporting 11A)
- Atp11c (ATPase phospholipid transporting 11C)
- Atp8a2 (ATPase phospholipid transporting 8A2)
- Atp8b1 (ATPase phospholipid transporting 8B1)
- Cdc50a (cell division cycle 50 P4-ATPase accessory subunit A)
- Cdc50b (cell division cycle 50 P4-ATPase accessory subunit B)

GO term: aminophospholipid translocation
The movement of an aminophospholipid molecule from one leaflet of a membrane bilayer to the opposite leaflet.
Identifier: GO:0140331
Parent terms: is a aminophospholipid transport; is a phospholipid translocation
